Cell type: keratocyte, eye
Species: Homo sapiens
Database: Human Reference Atlas ASCT+B tables
Located in: anterior stroma of cornea
Organ: eye
References: https://doi.org/10.1111/jcmm.13270

Protein markers (2):
- CD34 (CD34 molecule)
- PDGFRA (platelet derived growth factor receptor alpha)
